decreased activated T cell number
Mus musculus, Mouse Genome Informatics, Mammalian Phenotype annotations of single-gene genotypes

reduced numbers of effector T cells

Identifier: MP:0001830
Synonyms: decreased activated T-cell number; reduced activated T cell number
Parent terms: is a decreased T cell number

Genes whose perturbation gives this phenotype (8):
- Atm (ataxia telangiectasia mutated): Atm<tm1Awb>/Atm<tm1Awb> PMID:8689683
- Bcl10 (B cell leukemia/lymphoma 10): Bcl10<tm1Mak>/Bcl10<tm1Mak> PMID:11163238
- Dock8 (dedicator of cytokinesis 8): Dock8<m1Anu>/Dock8<m1Anu>; Dock8<m2Anu>/Dock8<m2Anu>
- Fas (Fas cell surface death receptor): Fas<lpr>/Fas<lpr> PMID:18492657
- H2-M3 (histocompatibility 2, M region locus 3): H2-M3<tm1Crw>/H2-M3<tm1Crw> PMID:16476767
- Il23a (interleukin 23, alpha subunit p19): Il23a<tm1Ngh>/Il23a<tm1Ngh> PMID:17351619
- Sell (selectin, lymphocyte): Sell<tm1Flv>/Sell<tm1Flv> PMID:8627170
- Tcra-J (T cell receptor alpha, joining region): Tcra-J<tm1Tgi>/Tcra-J<tm1Tgi> PMID:15958069
